TUBGCP4
Homo sapiens, Harmonizome dataset Pathway Commons Protein-Protein Interactions

tubulin, gamma complex associated protein 4. This gene encodes a component of the gamma-tubulin ring complex, which is required for microtubule nucleation. In mammalian cells, the protein localizes to centrosomes in association with gamma-tubulin. Crystal structure analysis revealed a structure composed of five helical bundles arranged around conserved hydrophobic cores. An exposed surface area located in the C-terminal domain is essential and sufficient for direct binding to gamma-tubulin. Mutations in this gene that alter microtubule organization are associated with microcephaly and chorioretinopathy. Alternative splicing results in multiple transcript variants. [provided by RefSeq, May 2015] (NCBI Entrez Gene Database, 27229)

Link: http://www.ncbi.nlm.nih.gov/gene/27229
Set type: interacting protein
Association: protein-protein associations from low-throughput or high-throughput protein-protein interaction data
Measurement: association by data aggregation

Genes (567):
ABCF1, ABCF3, ACTB, ACTL6A, ACTR1A, ACTR2, ADAMTSL4, ADNP, AFG2A, AHNAK, AIFM1, AKAP8, ANAPC1, ANAPC2, ANAPC7, ANLN, ANXA11, ANXA7, AP1B1, AP2B1, ARCN1, ARFIP1, ARGLU1, ARHGEF1, ARHGEF2,
ARID1A, AURKB, BAZ1A, BCAS2, BCLAF1, BID, BRD2, BRD4, BRD7, BRD8, BTAF1, BUB1, BUB1B, BUB3, BZW1, CAPG, CAPZA1, CARD10, CBY2, CCDC85B, CCNB1, CCT2, CCT3, CCT4, CCT5,
CCT6A, CCT7, CCT8, CDC16, CDC20, CDC23, CDC27, CDC5L, CDC73, CDK9, CDKN2A, CDKN2AIP, CHD1L, CHD8, CHEK1, CHERP, CHIC2, CKAP5, CLASP1, CLINT1, CNOT1, CNOT10, CNOT12, CNOT3, COPA,
COPB1, COPB2, COPG1, COPG2, COPS5, CPSF2, CPSF3, CPSF7, CSE1L, CSTF3, CTNNA1, CTNND1, CUL1, CWC15, DCTN2, DDB1, DDX17, DDX19A, DDX19B, DDX39A, DDX39B, DDX3X, DDX41, DDX42, DDX47,
DDX5, DDX6, DEPDC7, DGCR6, DIAPH1, DIDO1, DMAP1, DNAJA1, DNM1L, DNM2, DOCK5, DOCK8, DRG1, DSP, DTYMK, DYNC1H1, DYNC1LI1, DYNC1LI2, ECT2, EDC4, EEF1A1, EFHC2, EFTUD2, EHD1, EHD4,
EHMT1, EIF2B4, EIF2D, EIF2S3, EIF3B, EIF3G, EIF3I, EIF4A1, EIF4A2, EIF4A3, EIF4G2, EIF5B, ELAVL1, ELF2, ELP1, EMD, ENAH, EPB41L3, EPPK1, EPS8L2, ERAL1, ERCC1, ERCC6L, ETF1, ETV6,
EWSR1, EXOC2, EXOC4, EXOC5, EXOC7, EXOSC10, FAF1, FANCD2, FANCI, FASN, FBF1, FEN1, FERMT1, FHOD1, FUS, GAPDH, GATAD2A, GCN1, GEMIN4, GEMIN6, GFAP, GMPS, GNAS, GNB3, GOLGA2,
GOLGB1, GPS2, GSDME, GTF2I, GTF3C2, GTF3C5, GTPBP1, GULP1, HAUS7, HBS1L, HDAC1, HDAC2, HDLBP, HELLS, HIC2, HIP1R, HIRA, HLTF, HNRNPA2B1, HNRNPC, HNRNPF, HNRNPH1, HNRNPK, HNRNPM, HNRNPU,
HSP90AA1, HSP90AB1, HSP90B1, HSPA12A, HSPA1B, HSPA5, HSPA6, HSPA8, HSPA9, HSPB1, HSPD1, HUWE1, IGF2BP1, ILF2, INTS1, INTS3, INTS6, INTS8, IPO5, IPO7, IPO9, IQGAP1, ITPK1, KANSL1, KCTD17,
KDM1A, KHDRBS1, KIF11, KIF21A, KIF2C, KIF4A, KNL1, KPNA2, KPNB1, KRT15, KRT18, LAS1L, LENG9, LGALS3BP, LIMS1, LMNA, LMO7, LRRC1, LRRC40, LRWD1, LZTR1, MACF1, MAD1L1, MAGEE2, MAP2K4,
MAP2K7, MAP7, MARK2, MATR3, MDN1, MED12, MED12L, MED16, MED4, MELK, MISP, MPP2, MRE11, MRPS14, MRPS18B, MRPS23, MRPS24, MRPS7, MSH2, MSH6, MTA2, MTA3, MTREX, MVP, MYBBP1A,
MYC, MYH9, MYO15B, MZT2A, MZT2B, NACC1, NAT10, NBN, NCAPD2, NCAPH, NCOR1, NDC80, NEDD1, NELFB, NEXN, NF1, NFKB2, NIBAN2, NINL, NIPBL, NONO, NPM1, NRF1, NRG1, NSF,
NSUN2, NSUN5, NUDC, NUDT21, NUDT3, NUF2, NUP107, NUP155, NUP93, ORC2, ORC3, OXSR1, PAK4, PAK5, PARP1, PARVA, PARVB, PCBP1, PCBP2, PCNT, PDLIM7, PELO, PFKM, PFKP, PHGDH,
PHLDA3, PICALM, PKN2, PLEC, PLK1, PLRG1, PNN, POLD1, POLR1C, POLR3D, POLR3E, PPFIA1, PPM1D, PPP1CA, PPP2R1A, PRCC, PRICKLE3, PRKDC, PRP4K, PRPF19, PRPF3, PRPF6, PRPF8, PSMC1, PSMC2,
PSMC3, PSMC4, PSMC5, PSMC6, PSMD1, PSMD11, PSMD12, PSMD13, PSMD2, PSMD3, PSTPIP2, PTBP1, PTBP2, PTBP3, PUM1, RAB5IF, RACGAP1, RAD18, RAD50, RALY, RANBP2, RANGAP1, RAVER1, RBBP4, RBBP5,
RBBP7, RBM17, RBM39, RBM4, RBM45, RBM7, RBMX, RCOR1, RFC2, RFC3, RFC4, RFC5, RFX1, RFX5, RIF1, RNF130, RNF17, RNF32-DT, ROCK2, RPL13, RPL14, RPL18A, RPL21, RPL22, RPL24,
RPL27, RPL3, RPL31, RPL38, RPL7, RPLP0, RPLP2, RPRD1B, RPS13, RPS16, RPS19, RPS27, RPS3, RPS3A, RPS6KA4, RPS6KB2, RPS8, RTCB, RUVBL1, RUVBL2, RXRB, SART1, SCAF8, SCRIB, SCYL2,
SDSL, SEC23A, SEC24C, SEH1L, SENP3, SEPTIN9, SETX, SF3A1, SF3A2, SF3A3, SF3B1, SF3B2, SF3B3, SFI1, SFPQ, SH3KBP1, SHC1, SHROOM3, SIN3A, SMARCA5, SMARCAD1, SMARCB1, SMARCC1, SMARCC2, SMARCD1,
SMARCE1, SMC1A, SMC2, SMC3, SMC4, SMCHD1, SMN2, SNAPC4, SNRNP200, SNRNP40, SNRNP70, SNRPA, SNRPA1, SNRPD1, SNRPD3, SNRPE, SNW1, SNX12, SNX2, SPEN, SPTAN1, SPTBN1, SREK1, SRP54, SRP68,
SRP72, SRRM1, SRSF1, SRSF4, SRSF7, SSUH2, STAB1, STAG2, STAT3, STK24, STN1, SUGT1, SUMO1, SUPT16H, SYMPK, TAF15, TAF5L, TANC2, TARDBP, TBL1XR1, TCP1, THAP1, THRAP3, TIAL1, TLN1,
TLN2, TMOD3, TMPO, TNFAIP2, TNPO1, TPR, TPX2, TRAP1, TRIM21, TRIM27, TRIM28, TRIP13, TRMT1L, TRRAP, TRUB1, TSG101, TUBA1A, TUBA1C, TUBA4A, TUBB, TUBB2A, TUBB4B, TUBG1, TUBG2, TUBGCP2,
TUBGCP3, TUBGCP5, TUBGCP6, TWF1, U2AF1, U2AF2, U2SURP, UBA5, UBB, UBC, UBD, UBE2M, UBE2N, UBE2S, UBL4A, UBN1, UCHL5, UMPS, UNC45A, UPF1, UPF2, USHBP1, USO1, USP10, USP24,
USP39, VIM, VPS33A, VPS33B, VPS36, VPS51, WDR18, WDR33, WRNIP1, XPO5, XRN2, YEATS4, YLPM1, YWHAE, ZBTB7C, ZC3HC1, ZNF638
